Organism: Macaca mulatta
Source: Gene Ontology annotations
Aspect: molecular function
Evidence codes: IEA electronic annotation

Genes annotated directly (3):
- SLC47A1 (solute carrier family 47 member 1): enables, IEA
- SLC22A1 (solute carrier family 22 member 1): enables, IEA
- SLC22A2 (solute carrier family 22 member 2): enables, IEA

Further genes annotated to more specific terms (1):
ATP13A3

GO term: putrescine transmembrane transporter activity
Enables the transfer of putrescine from one side of a membrane to the other. Putrescine is 1,4-diaminobutane, the polyamine formed by decarboxylation of ornithine and the metabolic precursor of spermidine and spermine.
Identifier: GO:0015489
Parent terms: is a polyamine transmembrane transporter activity
Child terms with annotated genes: ABC-type putrescine transporter activity (1)
